Gene list: PMC7566571-supp 075176.120 Supplemental Tables.xlsx-Supplemental Table S9-Up In KO Mice
Species: Homo sapiens
Database: Enrichr library Rummagene signatures
Study: PMC7566571
Set type: gene sets mined from supplementary tables of open-access papers
Resource: https://rummagene.com/

Labelled up (1535):
CACNG4, SLC20A2, GPR68, SFT2D2, PSG7, TNFRSF21, RAB5B, ARHGAP31, UBQLN1, ST3GAL1, NFKBIL1, RAB20, PTPN23, MMP12, CDC42SE1, SEMA7A, ABCC1, KLHDC3, CLCN5, STAT6, CHCHD2, KANSL3, ASB6, ABHD2, TLL1,
CYB5R3, DNAJC5, SAMHD1, SLC1A1, PCDHGC4, SAMD5, FAT1, PITRM1, EIF2S1, MRPL12, URB1, TAPBP, SLC22A4, PXN, LUZP2, ATAD3B, SYNPO2, CPM, TGFA, NGF, NEK1, TRIM27, CDSN, SETD5, TRAF2,
FAS, CPD, ITGA6, RBM34, SPCS3, PTX3, SSR3, ATF2, AK3, CHMP1B, CHEK1, FOXP4, ATP9B, FAT4, MTCL2, PLAGL2, FGF2, PLPP1, LMO4, MTPAP, DNAJA3, PLEKHB2, IDO2, CEP85, TADA3,
LRRC8C, ROBO1, RRP7A, RASSF8, ATP1B1, QSOX2, LARGE1, SRP54, AKAP13, GNB4, B3GNT9, UBE2J2, RAD23B, COL4A6, AHCTF1, SMAD4, ZRSR2P1, SCARA5, LIN7C, DENR, MUSTN1, ALCAM, BCOR, LRRC59, CEBPZ,
CD14, GOSR2, ERN1, ABCF2-H2BK1, ERG, SLCO5A1, TBX3, APAF1, CEACAM5, CARD19, CYP7B1, UNC80, PIK3R5, TLNRD1, SH3KBP1, RDH11, SERTAD2, UTP6, HMGB1, PDGFB, PWP2, COX8A, CIC, TOMM70, GNA14,
DOK5, IRAK3, NSFL1C, INHBA, WAPL, WIF1, LARP1, GCH1, SIPA1L2, GRK2, MGAT4B, GPALPP1, CBLL1, CTSL, FOXO1, SEC11C, GAB1, MAMLD1, MAML1, CGREF1, SLC39A2, TMA16, CCM2, GCNT1, RDH14,
PDGFA, EIF4E3, EIF2AK4, RDX, SLC30A4, AKAP10, EIF4A1, SERP1, CCT5, SLC71A1, PIGM, LRRC8B, SCN1B, CSF1, CTTN, UBE2F, PSG6, LY75, SF3A2, CSPG4, SLC25A45, RNPEPL1, RNF213, STAT5B, ZCCHC12,
ZPR1, TPBG, ZCCHC24, ANKRD28, MIOS, TBC1D15, RASAL2, MSL2, ADPRS, ATP6AP1, RPN1, MYO1E, CNOT12, ASTN2, VDAC3, TGIF1, POM121B, UBTF, WFIKKN2, KANK1, NARS1, SNRPA1, PIGQ, PRR13, PITPNM1,
MEDAG, CDC42SE2, RBBP5, GP1BB, NFE2L1, POLH, SMAD5, GNAI3, EXOC3L4, CPEB2, SLC7A7, DAPP1, ICAM1, ST6GAL1, ITPRIPL2, CHMP4B, SMYD5, MICALL1, PTPN12, MKRN4P, COBL, KDELR2, SYNCRIP, ANKHD1, LURAP1L,
CDR2, WWTR1, TIAM2, FLNB, HIPK2, TMEM184B, IL1RAP, TCERG1, NHLRC2, BAHCC1, FAM222B, YPEL2, RRAS, CNOT7, ROCK2, CAMK1D, MYBBP1A, AMOTL1, HOMEZ, ITCH, RREB1, CMTM3, DDOST, TWNK, EML1,
TLN1, TAF4B, BTD, PATL1, NOP2, USP4, TJP2, SRPRA, HK1, NRG2, C4A, KDM2A, SIPA1L1, E2F3, FMNL3, TBX15, ELL2, PTGS2, KPNB1, EIF1AD, CHPF2, PTPRJ, MT-ND4, EPRS1, LPAR1,
GLCE, NHP2, PCDH10, STX11, RETREG2, NUMB, S100A6, MYLK2, HAL, UQCRC1, ERGIC2, ACOT7, RRP36, CYRIA, MTAP, ANXA7, FAM133B, PIK3CB, ARHGAP44, TMEFF1, RGMA, RNF144B, AOC3, MVD, UCMA,
MAX, KIF26B, GPRC5B, MYO1G, SOAT1, SELENOI, CD9, RXRB, FAM20C, CD83, TNFRSF1B, LCAT, EIF5A, FAM219A, PSMD4, KLHDC2, WDR5, ARL8A, SMG8, RMND5A, IFITM3, XPOT, EIF5AL1, RAB5A, NDST2,
PSME3, DCUN1D5, EIF3A, MT-ATP8, WDR1, TNPO3, EEF1E1, UGT1A10, NUP62, PUM2, IL6ST, PRDM4, FBXL3, SF3B3, CTIF, SLC2A10, NADK, ATP2B1, KTI12, DLGAP4, DNAJB9, TRAPPC4, TMEM43, HIPK3, SLC1A7,
ZC3H12C, MARK4, MTPN, CEACAM7, HM13, PCDH1, ENTREP2, TLE3, MED19, GSR, NOL9, HAO1, KCTD21, GYS1, SLURP1, GXYLT2, SF3B5, SLC7A6, SENP6, SLC43A3, EIF6, ALOX12B, CXCL2, NSG1, CTNNA1,
KDM7A, FAM120A, AIG1, G0S2, EPC2, LUM, MYO19, TEAD4, UTP4, SEC14L1, CISH, IMP4, YBX3, ASNS, PSG9, DDR2, SOD2, SPATA2, UGT1A7, FADS3, SH3PXD2A, RALB, ANXA8, NUP93, PHF13,
SLC66A2, BCL6, CR2, RSPRY1, RNF111, DLL1, TLCD3A, FBRS, STX6, CHST7, JAK1, MSANTD3-TMEFF1, FBXO38, PTTG1IP, BOD1L2, CCNE2, RCC1, AARSD1, DDX10, TBC1D10A, FAM180A, DHX40, ZNFX1, GPR27, COL6A2,
ERAP1, PAPPA, JAK2, WNT11, DHX37, RHOJ, TMEM65, FXYD5, C1GALT1, GOLGB1, MAN2B1, RAMP2, RANBP2, IRAK2, IRX5, CRK, SLC35F1, RTN3, ELF1, ENDOD1, ANXA11, SESN2, LPGAT1, MID1IP1, NUP88,
SYDE1, LONRF1, TMEM51, ETF1, EIF4E2, CCT3, UBOX5, PLA2G4A, RND1, PENK, MAP3K6, WDR25, GFPT2, PTGR3, TRPM6, SPRED2, CCT4, IL36R, CD24, KCNK5, USO1, FBXO7, SLC11A2, SMAD1, ZHX2,
PHF10, RAB11FIP5, RBFOX1, TSPAN3, LSAMP, PDPN, PPP2R5A, DHRS3, PRXL2B, TSPAN8, ENTPD4, MMP10, SLK, CHST2, TIMM10, TMEM63B, ROCK1, DLC1, HAX1, RIBC1, DAAM1, BOD1, UQCRFS1, YAE1, CACNA1D,
PLEKHA1, PSMD7, ABTB2, HERPUD2, NMNAT2, IL4R, HIVEP1, PABPC4, ANP32B, HARS1, NIP7, ABI1, SAV1, ACAP2, CSTB, OTOR, LSM11, PSAT1, PPP4R3A, SMNDC1, MTX2, FOXK1, LPCAT3, PARP12, ARSA,
PLAUR, NSUN2, NSD2, CCN2, CPT2, BACE2, CDKN1A, ABHD1, CHST11, CDK6, NGEF, LIMCH1, SLC9A1, RRP7BP, FDFT1, MAP2K3, JAGN1, DYNC1LI1, NFATC1, MYADM, TLE4, B4GAT1, IRF4, HK2, GRPEL2,
CPXM2, IGSF9B, TMEM214, AMPD2, POC1B-GALNT4, MGLL, MESD, ZC3H12A, NOP9, ORAI2, NUP153, STRAP, HIVEP3, S100A10, SEMA4A, OGN, SHMT2, DDN, GALNT4, DNAJA2, ARHGAP5, MGAT2, HSPA9, SLC7A11, DPYSL3,
SMAD3, KCTD4, CNOT6, MAB21L3, SFT2D1, SNX9, ZNRF1, PTPN14, RNASE4, TNFAIP2, MOGS, KCNK10, SV2C, SCO2, MOB3B, ZC3H15, TMEM100, MYBPH, KLF5, ARPC2, PIK3CD, N4BP1, RIPOR1, EHD3, GNG2,
POLR1B, STAT5A, SYNGR2, GSPT1, RIC8A, FKTN, EIF2S2, SRGAP1, LARP1B, PSMD2, CDC42BPB, TACC2, PRDM6, AGRN, ZC3H3, SLCO2A1, HSPBAP1, RADIL, ASXL1, GSE1, VPS54, LHFPL6, ZSWIM8, ADGRA3, MCAT,
VLDLR, LIFR, COL15A1, IFNGR2, CEP76, CGNL1, CD47, ESF1, GHITM, USP31, EZH1, VCP, RNF7, MMP28, BCAN, ARL6IP5, TASOR2, ACAN, SOS2, ERICH2, HAS2, EIF4G1, CMIP, PHGDH, IL31RA,
EIF3CL, CTSV, DLST, TSPO, POM121C, SLC39A13, LNX1, EEIG2, ZZZ3, LCN2, HBP1, ELOVL1, ZFAND3, NUCLEOLIN, NOP16, HR, PLEKHA6, PSMD1, MT-CO1, PPARG, PES1, PAMR1, WDR12, LMAN2, FAM114A1,
LARP4, COA5, TCP11L2, CD82, ACBD3, SLC7A1, ZBTB39, RANBP1, TEX10, C3, PLXNA1, RABGEF1, LAMB2, JADE2, CFL2, PGS1, DNM1L, ATAD3A, TRIM35, RASA1, RHOF, CP, MLLT6, SLC28A3, EDC4,
TOR1B, TTC9, SCUBE3, NOTUM, PIAS2, TRAPPC6B, COL28A1, MRPL45, AEBP2, RAB35, EMILIN1, CYFIP2, DCAF10, PSG3, SERPINF1, MT-ND1, NOC3L, PDE1A, SYN1, RNF24, PYGB, IGF2BP1, GTF3C4, NOP14, DCAF1,
JDP2, OSBPL11, IL13RA1, CPSF2, PUM3, GDNF, LY75-CD302, KCMF1, DIP2C, MYO9A, ACTR2, DPY19L1, HNRNPA0, BLOC1S2, RAB2A, FGFR2, LONP1, TNIP1, AGGF1, OGA, PPARD, EHD2, CXCL1, ARMC1, PPAN,
MED13L, CNBP, IREB2, ARSJ, ARF1, SOD3, KLF3, CSTF2T, CAPN15, GARIN3, LPP, BCAT1, STARD4, TRIM56, FAIM, SMAP2, GLIS1, CLIC4, SEC61A1, PPM1H, EMP3, CDK5R1, ALDH1L2, SMIM3, SEC24D,
GABPB1, ADAMTSL4, SH2B3, MFAP2, TXNDC9, IKBKE, PSMA4, PACSIN2, TCN2, TXNL1, CNOT6L, BAIAP2L1, PCK2, MAP7D2, PXDC1, ZRSR2, CKAP4, RBBP8, TMBIM1, FLYWCH1, MGAT5, PRSS56, ARHGEF2, RAPH1, IFITM2,
TEX2, SLC49A4, RAB22A, EMP1, BSN, UHRF2, NRF1, DTWD1, EIF2AK3, LATS1, TNFAIP1, MECP2, RRN3, PCBP1, AP2S1, CLCF1, UTP23, VSIR, VPS4B, POR, RAC1, ISG20L2, CALM2, GPC1, PHLDB1,
NUP160, UBAP2L, TXN, ARHGEF10L, ABCF2, TNK2, PSG4, ME1, NRXN2, SLC35F6, MT-ND5, BAZ1A, NEURL3, DUS1L, STBD1, USPL1, MIER2, PSG8, ITGA2, YY1AP1, KIF21A, TAOK3, EIF5B, EMP2, CHD5,
NOS2, PUM1, ELK3, PPM1L, TMF1, PPRC1, G3BP1, ARSB, MICU1, PHC2, NIBAN1, CDV3, LOX, IL15RA, MRPS2, PTBP1, MINK1, SHB, ZEB1, PRMT5, HNRNPUL2, RNF19B, RHO, QTRT2, SAMD4B,
CBLL2, PDE8A, NOS1, RFX5, CNEP1R1, TTI2, ANKHD1-EIF4EBP3, NOC2L, CPSF7, MMP2, B3GNT2, RAPGEF5, SMG1, STK10, SIAH1, HAPLN4, RAB8A, MDH2, FRMD4A, TTC39C, PDE1B, SPCS2, TGFB2, FOXS1, GAR1,
RAP1GAP2, APOBR, NACC1, TGFBR2, SPRYD4, PRKAR1B, RIPK2, CYP26B1, TRIM47, TMEM154, TFG, AQP9, MUSK, EMB, UBE2Z, MRAS, EEA1, EIF3D, RSL1D1, PITPNB, PREB, MELTF, PPP1R18, DST, MARK3,
INTS5, ITM2A, WDR77, NBL1, SQLE, NEDD4L, TGFBI, ARHGAP21, SLC4A8, PAK2, TOMM40, TRPV4, FNDC3B, LDLRAD3, TRAF6, CHMP4BP1, SAP30BP, AGPAT4, MYDGF, RBX1, LRRC8D, DNAH10, CRLF1, SNCG, TBX6,
ATP11C, TIAM1, TRAF1, DAGLA, LOXL4, YTHDF2, ARHGEF17, PPP3CB, ATOSB, GON4L, TFB2M, YTHDC1, LRRC17, COX4I2, IPO5, MBD1, CPNE1, AACS, ATAD3C, MINDY1, CHADL, LRRC58, CLINT1, SLC35F5, PDLIM4,
ACTR3, COL5A3, NPTN, UBE2N, MT-ND6, RAB18, SF3B4, UCK2, ANKRD49, PIEZO1, CDK12, ABR, WDR55, ARHGEF7, A4GALT, CYP27B1, TMSB10, LRIG1, MR1, KRT36, TAB2, SH3PXD2B, KCTD10, PEX5, SLPI,
SPTLC2, AMZ2, SMOX, CHCHD2P9, SASH1, SRC, DERL2, UGT1A8, SH3TC2, LDHB, B3GALNT1, SEC16A, ABL2, RRN3P2, DCAF12, PPFIBP1, RHOG, COL6A1, NDFIP2, CEACAM6, PPP4R2, PTGES3L-AARSD1, HGS, RHNO1, LPCAT1,
PITPNC1, GPHA2, TNS3, POM121, IST1, ZDHHC9, S100A11, MTMR6, KIF5B, DUSP22, PHRF1, PLEKHN1, EYA3, NOP58, OSMR, HOMER2, FOXK2, FGF7, SCAF8, IL4I1, NLRP3, IL36A, SHOC2, KPNA3, CCAR2,
GNA13, SDC3, AFF3, SERPING1, AFAP1L2, ASAH1, PMP22, XBP1, MT-ND2, WIPI2, USP8, TOLLIP, APRT, BEAN1, ALG9, COL6A3, SLC7A8, MAPK1IP1L, MTSS2, CUBN, INO80, KCNK3, ARMC5, FMR1, YARS2,
UQCRFS1P1, ZDHHC3, MOB1A, TXNRD3, PTGES, EIF3G, GPC3, SLC30A6, ARID1A, LARP4B, TIMP1, OAF, PDCD6IP, WDR83OS, FXYD3, METAP2, PRKCE, TM9SF3, ARPC1A, CRYBG1, VIPR1, BRD1, QRICH1, TAP2, PTPMT1,
PDE4B, CNNM2, GRAP, CXCL6, NEK6, FBXO30, PIP4K2A, BZW1, VPS25, GEMIN5, MDFIC, BPIFC, CRLS1, BROX, GRWD1, PIP4P2, MKRN1, TMEM11, XYLT1, TNFRSF11B, HYCC1, MT-CO2, BCL10, ARPC1B, FTSJ3,
DHCR24, TPD52L2, MATN4, FYN, FMN1, SCIN, YTHDF1, RETREG3, ZYG11B, KRT13, RPL36A, AMMECR1, HIVEP2, CDK16, PTPRF, UGDH, TAOK1, IGFBP2, BPNT2, ANKRD13C, STN1, PLSCR1, PSMC2, RGS16, IL33R,
SHQ1, RARS1, FLII, CAMSAP1, PODXL2, HEATR5A, THOC6, ATP13A3, FBXW11, ZSWIM6, EXOSC1, PVR, ZKSCAN3, PCF11, MMP3, DCAF13, TMED5, TSPAN5, ARHGAP1, RAB3GAP2, KANSL1, MAN2A1, GJA1, MMP13, MAPK6,
TMEM47, IER3IP1, ZDHHC5, NFKB1, GORASP2, ITGA5, PPP1R11, LGALS3, AKNA, RANGAP1, ITGAV, LITAF, CDO1, ANXA3, UBE2D3, ASPNAT, SPIRE1, PLPBP, EIF4EBP1, CTSD, KCNQ4, XPO5, SHROOM4, PERM1, PREP,
DEGS1, FGFR1, NOD2, ANK1, ARHGEF5, M6PR, UBE2NL, AGPAT5, ARF5, TAFA5, QKI, RAB11FIP4, KCNK1, CSF2, PEAK1, ERG28, AGPAT2, CHST14, IBTK, LEMD2, GALNT3, SUN2, ARF6, CLTA, RNF182,
CD164, VPS37A, GSAP, HPRT1, PLOD3, PLA2G4E, LTBP4, NFXL1, RTN4, WDR3, PLEKHA5, HIF1A, TATDN2, CD99L2, E2F4, NAV1, PLET1, CMTM4, IGF2BP2, DLD, TEX264, TOMM5, CHD7, ZFYVE1, EMC6,
INO80D, NRP2, PCNX1, PLXND1, ETV6, UBIAD1, SFSWAP, ACTN4, UBE2L3, PHTF1, SUCO, KLHL24, TGM1, MIF4GD, PRKCA, CLNS1A, METAP1, KMT2B, RAB12, GAPVD1, SREBF2, TMC8, DDX21, SMOC1, FYTTD1,
SBDS, PIM2, GRAPL, NPLOC4, AGFG1, TMEM106C, VPS35, ZC3H4, PLAA, RHOC, DSG2, ELP5, CAP1, PTPRE, SCFD2, TPCN2, MBOAT1, TEX26, DBI, C4B_2, DYRK2, PCOLCE2, MT-CO3, FIP1L1, LRRC61,
IFI35, ZDHHC18, KDELR1, UBE4B, ARHGEF40, DAZAP2, HECTD1, NUP54, BID, GNL3, CYFIP1, SYK, BMPER, NECTIN3, SLC61A1, KDM1B, CCL5, GCLM, GOLT1B, RAP2C, PSEN1, TCP1, AFG3L2, PPP1R10, UGT1A9,
SCHIP1, RNF4, RBBP6, SRGAP3, RAD21, RPL36AL, PLPP3, USP7, SYNE2, ETS1, CREB3, WNT10B, TMOD3, CACNA1A, GTF2F2, EFNA1, SUMO1, UBE2G2, DNAJC16, PWP1, WDR36, STAU1, TBL3, CEPT1, LANCL2,
TPM3, WDR43, RDH13, NOD1, LAS1L, PTGES3, PLCD1, NCOA6, HNRNPF, RBPMS, SLC1A4, COMT, DDX47, HMGA2, CXCL5, SLC20A1, LPIN2, EPB41L1, SPRYD3, BRD4, DPH7, WASHC4, ZC3H18, TMEM131L, NBAS,
PTGFRN, COQ4, CRYAB, RIN2, GSDME, MCFD2, FAM133A, FTCD, GPN2, GLIS3, VPS36, DDIT4L, ADGRG2, CRYBG3, BATF3, SEMA3E, ARSG, LGALSL, UPP1, BAK1, ADSS2, MSN, XPO4, ATF5, SLC38A7,
IER3, FAM91A1, KHK, PTPN2, JTB, MICOS10-NBL1, RBMS1, SOAT2, TSR1, RERE, CLUH, POU2AF3, PKP4, TLK1, MT-ND4L, GOLPH3L, ANXA8L1, ENPP4, B4GALT1, NMT1, RBM19, NCKAP1L, RARS2, EPN2, COL4A5,
ACVR1B, LRCH1, ATP10A, DIO2, ZKSCAN4, SAMD11, S1PR2, ABRAXAS2, WAC, FGD5, ELOVL7, KLK8, PDIA5, DKC1, ITGB3, DHX15, CAPN2, CHMP7, CXCL3, EIF3C, RNF103, ITGA9, CSGALNACT1, AOC2, EFNB1,
SORBS3, ZBTB46, PSG1, COPS8, NCOR2, DUSP10, FGF18, BTG1, RAB8B, MFN1, UBE2L5, RHOU, MRPS27, ARHGAP35, ATP1B2, NOTCH2, SYT7, CEACAM1, CXCL14, MAML2, TRMT44, HACD2, NCLN, SHISA6, SLC26A7,
ARHGAP17, HS3ST3B1, ADRM1, CXCL16, PPAN-P2RY11, NOCT, PRMT2, CTBP1, CSNK2A2, NIFK, USP10, CPSF1, ZBTB7C, BMP6, S100A13, ETV3, SLC1A5, ERBIN, ACVR1, TLR2, SFR1, PKN3, WDR75, FBXO28, AMMECR1L,
SLC16A1, MAST4, PLIN3, ICOSLG, CCDC186, MB21D2, SLC25A46, PLEC, LRATD2, PCSK6, HFE, TM9SF4, CSNK1G3, LEO1, KIFC3, AQR, GFRA1, SON, KALRN, MACROH2A1, SLC7A2, DDX6, MCRS1, ATXN2L, ZCCHC18,
KIF3B, ELAVL1, VPS13D, C4B, BLZF1, INTS13, CHCHD4, SLU7, LLPH, RHBDD1
